# HADH

Organism: Homo sapiens
Source: miEAA, NPInter mature

microRNAs (32):
hsa-miR-1-3p, hsa-miR-103a-2-5p, hsa-miR-105-3p, hsa-miR-107, hsa-miR-1276, hsa-miR-151a-3p, hsa-miR-15a-3p, hsa-miR-15b-3p, hsa-miR-16-1-3p, hsa-miR-188-3p, hsa-miR-195-3p, hsa-miR-1976, hsa-miR-206, hsa-miR-3065-3p, hsa-miR-3133, hsa-miR-3160-3p, hsa-miR-371a-3p, hsa-miR-424-3p, hsa-miR-4256, hsa-miR-4291, hsa-miR-497-3p, hsa-miR-548a-3p, hsa-miR-548e-3p, hsa-miR-548f-3p, hsa-miR-548g-3p,
hsa-miR-591, hsa-miR-613, hsa-miR-628-3p, hsa-miR-654-3p, hsa-miR-660-5p, hsa-miR-877-3p, hsa-miR-892a
